Organism: Drosophila melanogaster
Source: Alliance of Genome Resources disease annotations
Evidence codes: IEA electronic annotation

Associated genes (1):
- ChT (Choline transporter): implicated via orthology, IEA based on SLC5A7 (Hsa)

Disease: congenital myasthenic syndrome 20
A congenital myasthenic syndrome characterized by autosomal recessive inheritance of severe hypotonia associated with episodic apnea that has material basis in homozygous or compound heterozygous mutation in the SLC5A7 gene on chromosome 2q12.
Identifier: DOID:0110661
Synonyms: CMS20; congenital myasthenic syndrome 20 presynaptic
Parent terms: is a autosomal recessive disease; is a congenital myasthenic syndrome
